Set: SLX1B
Species: Homo sapiens
Database: Harmonizome dataset Pathway Commons Protein-Protein Interactions
Description: SLX1 structure-specific endonuclease subunit homolog B (S. cerevisiae). This gene encodes a protein that is an important regulator of genome stability. The protein represents the catalytic subunit of the SLX1-SLX4 structure-specific endonuclease, which can resolve DNA secondary structures that are formed during repair and recombination processes. Two identical copies of this gene are located on the p arm of chromosome 16 due to a segmental duplication; this record represents the more telomeric copy. Alternative splicing results in multiple transcript variants. Read-through transcription also occurs between this gene and the downstream SULT1A4 (sulfotransferase family, cytosolic, 1A, phenol-preferring, member 4) gene. [provided by RefSeq, Nov 2010] (NCBI Entrez Gene Database, 79008)
Link: http://www.ncbi.nlm.nih.gov/gene/79008
Set type: interacting protein
Association: protein-protein associations from low-throughput or high-throughput protein-protein interaction data
Measurement: association by data aggregation

Genes (151):
CHEK1, KRT84, PIN1, DEPDC7, SRPX, GEMIN6, TCOF1, MRPS31, MRPL15, DDX20, GABARAP, TUBA1B, ATG7, C11orf58, PEX5, DMWD, CSNK2A1, MUS81, DNAJC9, MSH3, S100A8, NUP50, ANKRD17, TEX10, ATG4B,
GPATCH4, PRPF31, LARP7, SLC5A3, HCFC1, PSMB1, SLIRP, EPB41L3, PGAM5, FKBP10, PSMD11, TIPRL, RANGAP1, GYS1, AKAP11, PSMD6, GEMIN4, MRPS21, MRPS11, GID8, PSMB3, MRPL41, MRPS16, ATG3, ERCC4,
MRPL9, TERF2IP, STRAP, SLC25A13, GRB2, BAG5, HOXB9, TTLL12, FARSB, PSME3IP1, TERF2, DDX24, LRRC1, MRPL58, PLK1, PSME3, UBR5, PSMA6, PSMB2, MRPL44, DCAF10, SDE2, ZNF282, HUWE1, PNMA2,
ATP5MK, FTO, GNPAT, PSMA5, PLS3, PPP2R2D, MSH2, SLX4, ERCC1, FLNA, AASDHPPT, SEH1L, MYH11, CWC15, CSNK2B, TBC1D4, DUSP10, PARK7, PSMA7, UQCRC2, SLC25A1, PSMA2, KRT3, VARS1, NOP53,
PDCD2L, PSMA1, PSMA3, PSMB5, SCRIB, CALM1, PPM1G, ANXA1, ATP5PO, UBA5, RNH1, SLX4IP, EME1, ALKBH2, RRBP1, THAP11, PAGR1, PARP1, TIMM17B, GFM1, UBE2O, NRDC, GFM2, DDX39A, GPN3,
TK1, MICU1, GPHN, MEPCE, HOXC9, CNN3, KRT4, AP3M1, RAD54L2, CTTN, CUL1, AHCYL2, NUP93, RNF138, SART1, SMN2, KPNA1, POLR2G, PSMB4, PPP2R2C, PSMA4, RAN, NUP155, NMD3, TSPYL1,
NUP188
